microRNA: mmu-miR-501-3p
Species: Mus musculus
Database: DIANA-TarBase v9

Targets supported by HITS-CLIP (31):
- Osbpl8 (oxysterol binding protein-like 8)
- Wtap (WT1 associating protein)
- Ptpn23 (protein tyrosine phosphatase, non-receptor type 23)
- Rapgefl1 (Rap guanine nucleotide exchange factor (GEF)-like 1)
- Rad21 (RAD21 cohesin complex component)
- Tmem65 (transmembrane protein 65)
- Birc6 (baculoviral IAP repeat-containing 6)
- Tab2 (TGF-beta activated kinase 1/MAP3K7 binding protein 2)
- Rock1 (Rho-associated coiled-coil containing protein kinase 1)
- Tbl1xr1 (Tbl1x/y related 1)
- Zbtb43 (zinc finger and BTB domain containing 43)
- Lrp1 (low density lipoprotein receptor-related protein 1)
- Ppp3cc (protein phosphatase 3, catalytic subunit, gamma isoform)
- Capza2 (capping actin protein of muscle Z-line subunit alpha 2)
- Rcc2 (regulator of chromosome condensation 2)
- Wnk1 (WNK lysine deficient protein kinase 1)
- Sbno1 (strawberry notch 1)
- Wsb2 (WD repeat and SOCS box-containing 2)
- Cdk14 (cyclin dependent kinase 14)
- Atp2b1 (ATPase, Ca++ transporting, plasma membrane 1)
- Zc3h12c (zinc finger CCCH type containing 12C)
- Mgat5 (mannoside acetylglucosaminyltransferase 5)
- Zbtb20 (zinc finger and BTB domain containing 20)
- Apc (APC, WNT signaling pathway regulator)
- Lmo4 (LIM domain only 4)
- Fubp1 (far upstream element (FUSE) binding protein 1)
- Tgfbi (transforming growth factor, beta induced)
- Resf1 (retroelement silencing factor 1)
- Ythdf3 (YTH N6-methyladenosine RNA binding protein 3)
- Tcerg1 (transcription elongation regulator 1 (CA150))
- Atp6v1a (ATPase, H+ transporting, lysosomal V1 subunit A)
